Organism: Arabidopsis thaliana
Source: Gene Ontology annotations
Aspect: cellular component
Evidence codes: IDA direct assay

Genes annotated directly (1):
- PDIL1-1 (PDI-like 1-1): located in, IDA PMID:18676877

GO term: lytic vacuole within protein storage vacuole
A membrane-bounded compartment containing crystals of phytic acid and proteins characteristic of a lytic vacuole, found within a storage vacuole.
Identifier: GO:0000327
Parent terms: is a lytic vacuole; part of protein storage vacuole
